Organism: Rattus norvegicus
Source: TransmiR v3, literature

Activated microRNAs (1):
- rno-mir-222: neonatal rat cardiomyocytes, Luciferase reporter assay; PMID 32123163

Transcription factor: Hmga1 (high mobility group AT-hook 1)
